Organism: Homo sapiens
Source: Enrichr library Rummagene signatures
Set type: gene sets mined from supplementary tables of open-access papers
Resource: https://rummagene.com/

Labelled up (112):
- EIF5AL1 (eukaryotic translation initiation factor 5A like 1)
- MRPL20 (mitochondrial ribosomal protein L20)
- TPRG1L (tumor protein p63 regulated 1 like)
- ARF5 (ARF GTPase 5)
- CCR1 (C-C motif chemokine receptor 1)
- TPI1 (triosephosphate isomerase 1)
- DCTN5 (dynactin subunit 5)
- PHF6 (PHD finger protein 6)
- GBP1 (guanylate binding protein 1)
- HCLS1 (hematopoietic cell-specific Lyn substrate 1)
- HTATSF1 (HIV-1 Tat specific factor 1)
- DPYSL3 (dihydropyrimidinase like 3)
- WDR91 (WD repeat domain 91)
- CPLANE1 (ciliogenesis and planar polarity effector complex subunit 1)
- ZC3H13 (zinc finger CCCH-type containing 13)
- SRI (sorcin)
- RCC2 (regulator of chromosome condensation 2)
- RAB5A (RAB5A, member RAS oncogene family)
- MAP2K3 (mitogen-activated protein kinase kinase 3)
- THY1 (Thy-1 cell surface antigen)
- ADAMTS2 (ADAM metallopeptidase with thrombospondin type 1 motif 2)
- EZR (ezrin)
- GET4 (guided entry of tail-anchored proteins factor 4)
- LIG1 (DNA ligase 1)
- HARS2 (histidyl-tRNA synthetase 2, mitochondrial)
- NOMO2 (NODAL modulator 2)
- NANS (N-acetylneuraminate synthase)
- IAH1 (isoamyl acetate hydrolyzing esterase 1 (putative))
- RBM6 (RNA binding motif protein 6)
- ITPA (inosine triphosphatase)
- GOLM1 (golgi membrane protein 1)
- TMPPE (transmembrane protein with metallophosphoesterase domain)
- S1PR1 (sphingosine-1-phosphate receptor 1)
- FAXDC2 (fatty acid hydroxylase domain containing 2)
- CKB (creatine kinase B)
- GBP2 (guanylate binding protein 2)
- ARF6 (ARF GTPase 6)
- PLD2 (phospholipase D2)
- SUSD2 (sushi domain containing 2)
- DUOX2 (dual oxidase 2)
- CRNKL1 (crooked neck pre-mRNA splicing factor 1)
- DSE (dermatan sulfate epimerase)
- MED18 (mediator complex subunit 18)
- ABLIM3 (actin binding LIM protein family member 3)
- ATP1B3 (ATPase Na+/K+ transporting subunit beta 3)
- KLHL18 (kelch like family member 18)
- MKI67 (marker of proliferation Ki-67)
- ENPP1 (ectonucleotide pyrophosphatase/phosphodiesterase 1)
- UBE3A (ubiquitin protein ligase E3A)
- MED31 (mediator complex subunit 31)
- MYH11 (myosin heavy chain 11)
- RFC3 (replication factor C subunit 3)
- TNPO2 (transportin 2)
- HECTD3 (HECT domain E3 ubiquitin protein ligase 3)
- TOMM34 (translocase of outer mitochondrial membrane 34)
- SH3PXD2A (SH3 and PX domains 2A)
- SNRPA1 (small nuclear ribonucleoprotein polypeptide A')
- STX4 (syntaxin 4)
- HSBP1 (heat shock factor binding protein 1)
- MAPK13 (mitogen-activated protein kinase 13)
- PLK1 (polo like kinase 1)
- GDI1 (GDP dissociation inhibitor 1)
- ITGBL1 (integrin subunit beta like 1)
- SRPX (sushi repeat containing protein X-linked)
- TCOF1 (treacle ribosome biogenesis factor 1)
- DNAAF10 (dynein axonemal assembly factor 10)
- DROSHA (drosha ribonuclease III)
- SEPTIN8 (septin 8)
- PTMS (parathymosin)
- COMMD2 (COMM domain containing 2)
- PRDX5 (peroxiredoxin 5)
- NOMO1 (NODAL modulator 1)
- CCDC124 (coiled-coil domain containing 124)
- COL3A1 (collagen type III alpha 1 chain)
- TRAPPC3 (trafficking protein particle complex subunit 3)
- TNKS (tankyrase)
- MASTL (microtubule associated serine/threonine kinase like)
- GNG5 (G protein subunit gamma 5)
- ENOPH1 (enolase-phosphatase 1)
- GNG5B (G protein subunit gamma 5B)
- RBPMS (RNA binding protein, mRNA processing factor)
- MANEA (mannosidase endo-alpha)
- CD93 (CD93 molecule)
- TMEM50A (transmembrane protein 50A)
- NOMO3 (NODAL modulator 3)
- PEA15 (proliferation and apoptosis adaptor protein 15)
- VMA21 (vacuolar ATPase assembly factor VMA21)
- PLCB1 (phospholipase C beta 1)
- ATP6V0A2 (ATPase H+ transporting V0 subunit a2)
- TXNL4B (thioredoxin like 4B)
- NFKB2 (nuclear factor kappa B subunit 2)
- SNRNP70 (small nuclear ribonucleoprotein U1 subunit 70)
- PTK7 (protein tyrosine kinase 7 (inactive))
- NUP88 (nucleoporin 88)
- FNDC1 (fibronectin type III domain containing 1)
- IRF8 (interferon regulatory factor 8)
- PAK1IP1 (PAK1 interacting protein 1)
- SAT1 (spermidine/spermine N1-acetyltransferase 1)
- LRRC25 (leucine rich repeat containing 25)
- COL8A1 (collagen type VIII alpha 1 chain)
- GTF2H1 (general transcription factor IIH subunit 1)
- PITHD1 (PITH domain containing 1)
- SDHAF3 (succinate dehydrogenase complex assembly factor 3)
- EIF5A (eukaryotic translation initiation factor 5A)
- P2RX7 (purinergic receptor P2X 7)
- MFAP1 (microfibril associated protein 1)
- FANCC (FA complementation group C)
- GBP3 (guanylate binding protein 3)
- SNU13 (small nuclear ribonucleoprotein 13)
- RBM19 (RNA binding motif protein 19)
- AKAP8L (A-kinase anchoring protein 8 like)
- ICAM2 (intercellular adhesion molecule 2)

Gene list: PMC6592166-thnov09p4141s4.xlsx-LC506 Up 108 sigGenes log2TE-geneSymbol
Study: PMC6592166
